decreased cerebral cortex cell density
Mus musculus, Mouse Genome Informatics, Mammalian Phenotype annotations of single-gene genotypes

decrease of the density of cells of the cerebral cortex

Identifier: MP:0020600
Synonyms: reduced cerebral cortex cell density
Parent terms: is a abnormal cerebral cortex cell density

Genes whose perturbation gives this phenotype (1):
- Cep55 (centrosomal protein 55): Cep55<tm1a(EUCOMM)Hmgu>/Cep55<tm1a(EUCOMM)Hmgu> PMID:32269212
